Transcription factor: ZNF418 (zinc finger protein 418)
Species: Homo sapiens
Database: ChEA3 tissue library, fibroblast
Content: genes co-expressed with the factor in samples of this tissue

Co-expressed genes (300):
ATF7IP, RP5-1155K23.4, TET1, LRBA, INPP5F, POU2F1, ESRP1, ALMS1, NR6A1, GABRB3, FNBP1L, CHD7, STRBP, LIN28B, KDM6A, SEPTIN3, ARID3B, MGA, NELL2, NSD1, USP44, RP11-520B13.8, PROM1, HLA-DPB2, RP11-255H23.2,
TRIM24, WNK3, NANOG, ZNF462, FAT3, FAM169A, H1-6, PHLPP1, KDM1A, ADAM22, KDM5B, ADD2, ZNF43, NKAIN1, PHF21B, HSD17B4, HLA-DPA3, CECR2, DGKK, VWDE, TDRP, RBM12, TCEAL2, TRIM71, GRK3,
TESMIN, ZNF608, PREX2, PLCH1, SALL4, LEMD1, TTC9, MRPS18AP1, ADGRV1, RYR2, B3GALT5, GRID2, PHB1P2, ACVR2B, CRIPTO, ZNF525, F11R, RAB25, RP11-313J2.1, JMJD1C, MED12L, ANAPC1, CLCP1, LAPTM4B, TAS2R6P,
CHD8, AIF1L, SYT2, CCND2, RMND5A, RIMKLB, ADCY1, OR13K1P, MBTD1, MAL2, IGF2BP1, SEPHS1, FABP6, VRTN, KDM2B, SORL1, SALL2, ZNF732, P2RY1, MYEF2, ZNF121, UBR5, HTR7, CXADR, JARID2,
USP9X, ZFP42, ADGRL1, EPB41L4B, MATR3, FAR2P2, PCDHAC1, SLC7A3, CRIP3, RBPMS2, ZNF850, CTC-260E6.7, ENTREP1, SYT6, RP11-255A11.4, L1TD1, PHC1P1, ATP8A1, RASL11B, AIF1, KIF1A, ZMYM2, ZNF724, ABCF2P2, RNMT,
FHDC1, KLHL23, ZNF728, ZNF93, SP4, LIN28A, DUSP16, SNRPN, COBL, RP11-15H20.8, EIF4EBP2, MROH3P, SMARCC1, CGNL1, PHC1, MDN1, ARFGEF3, SCAMP5, PTPN4, PROKR1, EPCAM, ZNF134, PAICS, CAMKV, PHF3,
KDF1, CCDC88C, NLK, AFDN, KLKB1, RLF, FHIP1A, RPS15A, LCK, UBN2, N4BP2, LRRC8B, JPH1, FGFR2, BPTF, HOMER1, CKMT1A, SEMA6A, MAP3K9, XKR7, TEX15, SF3B1, RFX7, PAK1, LRRN1,
PRKX, NUP155, AC109631.1, CCDC141, TUNAR, DDX17, BNIP3P39, SMIM24, CACNA1B, PPM1B, HMGB3, ACER2, HCN4, PRSS45P, CDS1, EPB41, NRXN1, ZBTB39, TMEM151B, RP11-78F17.3, ZNF208, PAIP2B, OGDHL, IL17RD, SINHCAF,
RP11-185O21.1, GABRP, FAM131B, PNN, ACACA, ATP6V0E1P3, FGFBP3, MTCO3P35, C13orf42, ZNF676, FZD3, HNRNPC, G3BP2, VANGL2, DENND1C, TC2N, MEX3A, ADCY2, GPR19, PDE7A, ZNF423, CALB1, PSPC1, DICER1, TMEM132B,
TCF20, DMTF1, MAP7, DCP2, TXLNG, MYSM1, JADE1, TICRR, HOOK1, BEX2, AK4, SLC16A9, ZNF532, CNOT1, CHST4, VN1R85P, GGA2, GRIP1, EMX1, STOX2, GRHL2, NAP1L2, GABRQ, PIM2, TOX3,
SHISAL2B, CHD6, PRKCQ, ZNF195, PTPRZ1, CORO2A, HSD11B2, PANK3, RP11-927P21.12, EPHX3, SELENOV, NDUFB8P1, ADNP2, VN1R51P, NASP, U2SURP, MYO5C, RP3-425C14.7, BEND3, ARFGEF1, MTOR, PLA2G3, RCC2, ZNF609, RP5-862P8.2,
SET, CHST9, TMEM125, FREM2, CUX2, AASS, OR5AW1P, JPH3, RESF1, SUMO2P2, KIF21B, GOLGA2P7, ALG1L7P, APAF1, NLRP2, GRPR, SCAF8, PPP1R16B, CD24, BEX5, WFDC6, RANBP2, KCNQ2, RP11-168P6.2, ANKRD17
